GOBP_ENDODERMAL_CELL_FATE_COMMITMENT
Homo sapiens, MSigDB 2026.2.Hs, GO biological process

endodermal cell fate commitment

Exact source: GO:0001711

Members (12):
CDC73, POU5F1, SOX2, MESP1, PAF1, NANOG, EOMES, RTF1, SOX17, DKK1, CTR9, LEO1
